# Trisomy 6

Organism: Homo sapiens
Source: Enrichr library Rare Diseases AutoRIF Gene Lists
Set type: genes associated with a disease
Resource: https://amp.pharm.mssm.edu/geneshot/

Genes (127):
- ADAM12 (ADAM metallopeptidase domain 12)
- AFP (alpha fetoprotein)
- AGA (aspartylglucosaminidase)
- AIDA (axin interactor, dorsalization associated)
- AMACR (alpha-methylacyl-CoA racemase)
- APOE (apolipoprotein E)
- APP (amyloid beta precursor protein)
- ARSA (arylsulfatase A)
- ASXL1 (ASXL transcriptional regulator 1)
- ATM (ATM serine/threonine kinase)
- BAD (BCL2 associated agonist of cell death)
- BCL2 (BCL2 apoptosis regulator)
- BCL6 (BCL6 transcription repressor)
- BCR (BCR activator of RhoGEF and GTPase)
- BRAF (B-Raf proto-oncogene, serine/threonine kinase)
- CCND1 (cyclin D1)
- CD14 (CD14 molecule)
- CD19 (CD19 molecule)
- CD2 (CD2 molecule)
- CD22 (CD22 molecule)
- CD24 (CD24 molecule)
- CD33 (CD33 molecule)
- CD34 (CD34 molecule)
- CD38 (CD38 molecule)
- CD4 (CD4 molecule)
- CD44 (CD44 molecule (IN blood group))
- CD5 (CD5 molecule)
- CD7 (CD7 molecule)
- CD79A (CD79a molecule)
- CD99 (CD99 molecule (Xg blood group))
- CDK4 (cyclin dependent kinase 4)
- CDKN2A (cyclin dependent kinase inhibitor 2A)
- CDKN2B (cyclin dependent kinase inhibitor 2B)
- CHAT (choline O-acetyltransferase)
- CISH (cytokine inducible SH2 containing protein)
- CPM (carboxypeptidase M)
- CRP (C-reactive protein)
- DNMT3A (DNA methyltransferase 3 alpha)
- DYRK1A (dual specificity tyrosine phosphorylation regulated kinase 1A)
- EFS (embryonal Fyn-associated substrate)
- EGFR (epidermal growth factor receptor)
- ERBB2 (erb-b2 receptor tyrosine kinase 2)
- ERG (ETS transcription factor ERG)
- ETV6 (ETS variant transcription factor 6)
- FAS (Fas cell surface death receptor)
- FGR (FGR proto-oncogene, Src family tyrosine kinase)
- FLT3 (fms related receptor tyrosine kinase 3)
- FOXC1 (forkhead box C1)
- FOXP1 (forkhead box P1)
- G6PD (glucose-6-phosphate dehydrogenase)
- GALT (galactose-1-phosphate uridylyltransferase)
- GAN (gigaxonin)
- GATA1 (GATA binding protein 1)
- GSR (glutathione-disulfide reductase)
- HK1 (hexokinase 1)
- HP (haptoglobin)
- IGF2 (insulin like growth factor 2)
- IL10 (interleukin 10)
- INA (internexin neuronal intermediate filament protein alpha)
- INS (insulin)
- JAK2 (Janus kinase 2)
- KIT (KIT proto-oncogene, receptor tyrosine kinase)
- KRAS (KRas proto-oncogene, GTPase)
- KY (kyphoscoliosis peptidase)
- MAG (myelin associated glycoprotein)
- MAL (mal, T cell differentiation protein (MAL blood group))
- MALT1 (MALT1 paracaspase)
- MCC (MCC regulator of Wnt signaling pathway)
- MECP2 (methyl-CpG binding protein 2)
- MKI67 (marker of proliferation Ki-67)
- MLLT3 (MLLT3 super elongation complex subunit)
- MOS (MOS proto-oncogene, serine/threonine kinase)
- MTHFR (methylenetetrahydrofolate reductase)
- MTOR (mechanistic target of rapamycin kinase)
- MX1 (MX dynamin like GTPase 1)
- MYB (MYB proto-oncogene, transcription factor)
- MYC (MYC proto-oncogene, bHLH transcription factor)
- MYCN (MYCN proto-oncogene, bHLH transcription factor)
- MYD88 (MYD88 innate immune signal transduction adaptor)
- MYH11 (myosin heavy chain 11)
- NF1 (neurofibromin 1)
- NODAL (nodal growth differentiation factor)
- NOTCH1 (notch receptor 1)
- NPM1 (nucleophosmin 1)
- NRAS (NRAS proto-oncogene, GTPase)
- NTRK3 (neurotrophic receptor tyrosine kinase 3)
- OSCAR (osteoclast associated Ig-like receptor)
- PAPPA (pappalysin 1)
- PAX8 (paired box 8)
- PGD (phosphogluconate dehydrogenase)
- PGF (placental growth factor)
- PGP (phosphoglycolate phosphatase)
- PIP (prolactin induced protein)
- PML (PML nuclear body scaffold)
- POLE (DNA polymerase epsilon, catalytic subunit)
- PRCC (proline rich mitotic checkpoint control factor)
- PTCH1 (patched 1)
- PTEN (phosphatase and tensin homolog)
- PTER (phosphotriesterase related)
- PTPN11 (protein tyrosine phosphatase non-receptor type 11)
- PTS (6-pyruvoyltetrahydropterin synthase)
- RARA (retinoic acid receptor alpha)
- RARS1 (arginyl-tRNA synthetase 1)
- RB1 (RB transcriptional corepressor 1)
- REN (renin)
- RET (ret proto-oncogene)
- RUNX1 (RUNX family transcription factor 1)
- S100B (S100 calcium binding protein B)
- SACS (sacsin molecular chaperone)
- SCD (stearoyl-CoA desaturase)
- SCT (secretin)
- SF3B1 (splicing factor 3b subunit 1)
- SHH (sonic hedgehog signaling molecule)
- SLC19A1 (solute carrier family 19 member 1)
- SNRPN (small nuclear ribonucleoprotein polypeptide N)
- SOD1 (superoxide dismutase 1)
- SP1 (Sp1 transcription factor)
- SPR (sepiapterin reductase)
- SRSF2 (serine and arginine rich splicing factor 2)
- SRY (sex determining region Y)
- STS (steroid sulfatase)
- TF (transferrin)
- TG (thyroglobulin)
- TNF (tumor necrosis factor)
- TP53 (tumor protein p53)
- WT1 (WT1 transcription factor)
- ZAP70 (zeta chain of T cell receptor associated protein kinase 70)
